antibacterial humoral response
Mus musculus, Gene Ontology annotations

An immune response against bacteria mediated through a body fluid. Examples of this process are the antibacterial humoral responses in Mus musculus and Drosophila melanogaster.

Identifier: GO:0019731
Parent terms: is a antimicrobial humoral response; is a defense response to bacterium
Child terms with annotated genes: antibacterial peptide production (6); induction of bacterial agglutination (4)
Aspect: biological process
Evidence codes: IBA biological aspect of ancestor; IDA direct assay; IEA electronic annotation; IMP mutant phenotype; ISO sequence orthology; ISS sequence or structural similarity

Genes annotated directly (14):
- Ang4 (angiogenin, ribonuclease A family, member 4): acts upstream of or within, IDA PMID:12548285 | involved in, IBA; ISO
- Bpifa1 (BPI fold containing family A, member 1): involved in, IMP PMID:23499554; IBA; IEA; ISO
- Dao (D-amino acid oxidase): involved in, IDA PMID:27670111
- Defa20 (defensin, alpha, 20): acts upstream of or within, IDA PMID:21041494 | involved in, IBA
- Defa24 (defensin, alpha, 24): acts upstream of or within, IDA PMID:21041494 | involved in, IBA
- Defa4 (defensin, alpha, 4): acts upstream of or within, IDA PMID:21041494 | involved in, IBA
- Ighg1 (immunoglobulin heavy constant gamma 1 (G1m marker)): acts upstream of or within, IDA PMID:11911824; IDA PMID:9834074 | involved in, IBA
- Ighg2c (immunoglobulin heavy constant gamma 2C): acts upstream of or within, IDA PMID:11911824; IDA PMID:9834074 | involved in, IBA
- Ltf (lactotransferrin): involved in, IEA; ISS; IBA; ISO
- Rnase4 (ribonuclease, RNase A family 4): involved in, IDA PMID:30418175; ISS; ISO
- Rnase6 (ribonuclease, RNase A family, 6): involved in, IDA PMID:25075772; IBA; ISO
- Slpi (secretory leukocyte peptidase inhibitor): involved in, IMP PMID:18322212; IBA; IEA; ISO
- Spag11a (sperm associated antigen 11A): acts upstream of or within, IDA PMID:22535201; IDA (occurs in sperm) PMID:22535201; IMP PMID:22535201
- Sprr2a1 (small proline-rich protein 2A1): involved in, IDA PMID:34735226

Genes annotated directly: involved in, IEA; ISO (6):
- Camp (cathelicidin antimicrobial peptide)
- Ctsg (cathepsin G)
- Fau (FAU ubiquitin like and ribosomal protein S30 fusion)
- Jchain (immunoglobulin joining chain)
- Pla2g1b (phospholipase A2, group IB, pancreas)
- Pla2g6 (phospholipase A2, group VI)

Genes annotated directly: involved in, IBA (60):
- Wfdc16 (WAP four-disulfide core domain 16)
- Defa-rs2 (defensin, alpha, related sequence 2)
- H2bc26 (H2B clustered histone 26)
- Ighg2b (immunoglobulin heavy constant gamma 2B)
- Wfdc13 (WAP four-disulfide core domain 13)
- Defa10 (defensin, alpha, 10)
- Wfdc3 (WAP four-disulfide core domain 3)
- Defa21 (defensin, alpha, 21)
- Defa13 (defensin, alpha, 13)
- Wfdc21 (WAP four-disulfide core domain 21)
- Defa-rs12 (defensin, alpha, related sequence 12)
- Defa5 (defensin, alpha, 5)
- Defa-rs10 (defensin, alpha, related sequence 10)
- Defa26 (defensin, alpha, 26)
- H2bc27 (H2B clustered histone 27)
- Defa2 (defensin, alpha, 2)
- Wfdc2 (WAP four-disulfide core domain 2)
- Inhca (inhibitor of carbonic anhydrase)
- Defa35 (defensin, alpha, 35)
- Defa31 (defensin, alpha, 31)
- Wfdc12 (WAP four-disulfide core domain 12)
- Defa28 (defensin, alpha, 28)
- H2bc18 (H2B clustered histone 18)
- H2bc3 (H2B clustered histone 3)
- Ighg3 (Immunoglobulin heavy constant gamma 3)
- H2bc9 (H2B clustered histone 9)
- Defa23 (defensin, alpha, 23)
- Defa34 (defensin, alpha, 34)
- Defa15 (defensin, alpha, 15)
- Defa8 (defensin, alpha, 8)
- Ighg (Immunoglobulin heavy chain (gamma polypeptide))
- Defa41 (defensin, alpha, 41)
- Defa16 (defensin, alpha, 16)
- Wfdc15a (WAP four-disulfide core domain 15A)
- Defa17 (defensin, alpha, 17)
- Ighe (Immunoglobulin heavy constant epsilon)
- Defa9 (defensin, alpha, 9)
- Ighg2a (immunoglobulin heavy constant gamma 2A)
- Igha (immunoglobulin heavy constant alpha)
- Defa1 (defensin, alpha 1)
- Wfdc18 (WAP four-disulfide core domain 18)
- Defa14 (defensin, alpha, 14)
- Defa29 (defensin, alpha, 29)
- Wfdc11 (WAP four-disulfide core domain 11)
- H2bc14 (H2B clustered histone 14)
- Defa30 (defensin, alpha, 30)
- H2bc12 (H2B clustered histone 12)
- Wfdc9 (WAP four-disulfide core domain 9)
- Defa3 (defensin, alpha, 3)
- Wfdc15b (WAP four-disulfide core domain 15B)
- Wap (whey acidic protein)
- Defa25 (defensin, alpha, 25)
- Lpo (lactoperoxidase)
- Defa22 (defensin, alpha, 22)
- Defa40 (defensin, alpha, 40)
- Defa7 (defensin, alpha, 7)
- Trf (transferrin)
- Defa12 (defensin, alpha, 12)
- Defa11 (defensin, alpha, 11)
- H2bc22 (H2B clustered histone 22)

Genes annotated directly: involved in, IBA; ISO (8):
- Ang6 (angiogenin, ribonuclease A family, member 6)
- Ang (angiogenin, ribonuclease, RNase A family, 5)
- H2bc21 (H2B clustered histone 21)
- Ighm (immunoglobulin heavy constant mu)
- Bpifa5 (BPI fold containing family A, member 5)
- Ang3 (angiogenin, ribonuclease A family, member 3)
- Ang2 (angiogenin, ribonuclease A family, member 2)
- Ang5 (angiogenin, ribonuclease A family, member 5)

Genes annotated directly: involved in, ISO (9):
- Adm (adrenomedullin)
- App (amyloid beta precursor protein)
- B2m (beta-2 microglobulin)
- Bpi (bactericidal permeablility increasing protein)
- Defb1 (defensin beta 1)
- Npy (neuropeptide Y)
- Rpl39 (ribosomal protein L39)
- Tac1 (tachykinin 1)
- Vip (vasoactive intestinal polypeptide)

Further genes annotated to more specific terms (10):
- Dmbt1 (deleted in malignant brain tumors 1)
- Elane (elastase, neutrophil expressed)
- Fga (fibrinogen alpha chain)
- Fgb (fibrinogen beta chain)
- Klk5 (kallikrein related-peptidase 5)
- Klk7 (kallikrein related-peptidase 7 (chymotryptic, stratum corneum))
- Lgals4 (lectin, galactose binding, soluble 4)
- Lgals6 (lectin, galactose binding, soluble 6)
- Mmp7 (matrix metallopeptidase 7)
- Spon2 (spondin 2, extracellular matrix protein)
